Organism: Homo sapiens
Source: miEAA, miRTarBase mature

microRNAs (22):
hsa-miR-125a-3p, hsa-miR-150-5p, hsa-miR-186-3p, hsa-miR-3663-5p, hsa-miR-371a-5p, hsa-miR-371b-5p, hsa-miR-372-5p, hsa-miR-373-5p, hsa-miR-378a-5p, hsa-miR-3934-5p, hsa-miR-4757-5p, hsa-miR-6131, hsa-miR-616-5p, hsa-miR-640, hsa-miR-6744-3p, hsa-miR-6778-3p, hsa-miR-6790-3p, hsa-miR-6821-3p, hsa-miR-6843-3p, hsa-miR-6848-3p, hsa-miR-6878-3p, hsa-miR-764

microRNA set: TTC31
